Disease: congenital disorder of glycosylation type I
Species: Rattus norvegicus
Database: Rat Genome Database disease ontology annotations
Description: A congenital disorder of glycosylation characterized by under-glycosylated serum glycoproteins.
Identifier: DOID:0050570
Synonyms: congenital disorder of glycosylation type 1
Parent terms: is a congenital disorder of glycosylation
Child terms with annotated genes: muscular dystrophy-dystroglycanopathy (limb-girdle) 15 type C (1); developmental and epileptic encephalopathy 36 (2); congenital disorder of glycosylation Ia (6); congenital disorder of glycosylation Iaa (1); congenital disorder of glycosylation Ib (1); congenital disorder of glycosylation Ic (1); congenital disorder of glycosylation Id (1); congenital disorder of glycosylation Ie (1); congenital disorder of glycosylation If (1); congenital disorder of glycosylation Ig (2); congenital disorder of glycosylation Ih (1); congenital disorder of glycosylation Ii (5); congenital disorder of glycosylation Ij (1); congenital disorder of glycosylation Ik (1); congenital disorder of glycosylation Il (3); congenital disorder of glycosylation Im (1); congenital disorder of glycosylation In (1); congenital disorder of glycosylation Ip (1); congenital disorder of glycosylation Iq (1); congenital disorder of glycosylation Ir (1); congenital disorder of glycosylation It (1); congenital disorder of glycosylation Iu (1); congenital disorder of glycosylation Iw (2); congenital disorder of glycosylation Ix (1); congenital disorder of glycosylation Iy (1); congenital disorder of glycosylation Icc (1); Congenital disorder of glycosylation, type 1DD (1); Congenital disorder of glycosylation, type 1EE (1)
Evidence codes: ISO sequence orthology; ISS sequence or structural similarity

Genes annotated directly (2):
- Pmm2 (phosphomannomutase 2): ISO from ClinVar PMID:10386614; ISS from MouseDO
- Alg1 (ALG1, chitobiosyldiphosphodolichol beta-mannosyltransferase): ISO from ClinVar PMID:17576681

Further genes annotated to more specific terms (39):
- Alg10 (ALG10, alpha-1,2-glucosyltransferase)
- Alg11 (ALG11, alpha-1,2-mannosyltransferase)
- Alg12 (ALG12, alpha-1,6-mannosyltransferase)
- Alg13 (ALG13, UDP-N-acetylglucosaminyltransferase subunit)
- Alg2 (ALG2, alpha-1,3/1,6-mannosyltransferase)
- Alg3 (ALG3, alpha-1,3- mannosyltransferase)
- Alg6 (ALG6, alpha-1,3-glucosyltransferase)
- Alg8 (ALG8, alpha-1,3-glucosyltransferase)
- Alg9 (ALG9, alpha-1,2-mannosyltransferase)
- Ap4e1 (adaptor related protein complex 4 subunit epsilon 1)
- Atp6ap1 (ATPase H+ transporting accessory protein 1)
- Atp6v0a2 (ATPase H+ transporting V0 subunit a2)
- Cacna1d (calcium voltage-gated channel subunit alpha1 D)
- Ddost (dolichyl-diphosphooligosaccharide--protein glycosyltransferase non-catalytic subunit)
- Dhrsx (dehydrogenase/reductase X-linked)
- Dicer1 (dicer 1 ribonuclease III)
- Dolk (dolichol kinase)
- Dpagt1 (dolichyl-phosphate N-acetylglucosaminephosphotransferase 1)
- Dph1 (diphthamide biosynthesis 1)
- Dpm1 (dolichyl-phosphate mannosyltransferase subunit 1, catalytic)
- Dpm2 (dolichyl-phosphate mannosyltransferase subunit 2, regulatory)
- Dpm3 (dolichyl-phosphate mannosyltransferase subunit 3, regulatory)
- Igf1 (insulin-like growth factor 1)
- Igf2 (insulin-like growth factor 2)
- Igfals (insulin-like growth factor binding protein, acid labile subunit)
- Igfbp3 (insulin-like growth factor binding protein 3)
- Magt1 (magnesium transporter 1)
- Man2b2 (mannosidase, alpha, class 2B, member 2)
- Mpdu1 (mannose-P-dolichol utilization defect 1)
- Mpi (mannose phosphate isomerase)
- Nus1 (NUS1 dehydrodolichyl diphosphate synthase subunit)
- Pgm1 (phosphoglucomutase 1)
- Rft1 (RFT1 glycolipid translocator homolog)
- Srd5a3 (steroid 5 alpha-reductase 3)
- Ssr4 (signal sequence receptor subunit 4)
- Stt3a (STT3 oligosaccharyltransferase complex catalytic subunit A)
- Stt3b (STT3 oligosaccharyltransferase complex catalytic subunit B)
- Vma12 (vacuolar ATPase assembly factor VMA12)
- Vma22 (vacuolar ATPase assembly factor VMA22)
